Organism: Homo sapiens
Source: Gene Ontology annotations
Aspect: biological process
Evidence codes: IBA biological aspect of ancestor; IMP mutant phenotype

Genes annotated directly (2):
- EXOSC10 (exosome component 10): involved in, IMP PMID:16455498; IBA
- EXOSC9 (exosome component 9): involved in, IMP PMID:16455498; IBA

Genes annotated directly: involved in, IBA (5):
ZCCHC7, EXOSC7, EXOSC8, EXOSC2, EXOSC3

GO term: nuclear polyadenylation-dependent rRNA catabolic process
The chemical reactions and pathways occurring in the nucleus and resulting in the breakdown of a ribosomal RNA (rRNA) molecule, including RNA fragments released as part of processing the primary transcript into multiple mature rRNA species, initiated by the enzymatic addition of a sequence of adenylyl residues (polyadenylation) at the 3' end the target rRNA.
Identifier: GO:0071035
Parent terms: is a nuclear RNA surveillance
